# protein-lysine-acetyltransferase activity

Organism: Rattus norvegicus
Source: Gene Ontology annotations
Aspect: molecular function
Evidence codes: IEA electronic annotation; ISO sequence orthology; ISS sequence or structural similarity

Catalysis of the reaction: L-lysyl-[protein] + acetyl-CoA = N6-acetyl-L-lysyl-[protein] + CoA + H+.

Genes annotated directly (4):
- Nat8b (N-acetyltransferase 8B): enables, ISS; IEA; ISO
- Bloc1s1 (biogenesis of lysosomal organelles complex-1, subunit 1): enables, ISS; ISO
- Abhd14b (abhydrolase domain containing 14b): enables, ISS; IEA
- Nat8 (N-acetyltransferase 8): enables, ISS; IEA; ISO

Genes annotated directly: enables, IEA; ISO (8):
Taf1, Kat7, Ep300, Kat6b, Kat2a, Naa10, Kat6a, Kat2b

Genes annotated directly: enables, IEA; ISS; ISO (6):
Crebbp, Gtf2b, Hat1, Kat5, Kat8, Nat8f3

Genes annotated directly: enables, IEA (5):
- Clock (clock circadian regulator)
- Naa60 (N(alpha)-acetyltransferase 60, NatF catalytic subunit)
- Ncoa1 (nuclear receptor coactivator 1)
- Ncoa3 (nuclear receptor coactivator 3)
- Mcm3ap (minichromosome maintenance complex component 3 associated protein)

Genes annotated directly: enables, ISO (4):
Esco2 Esco1 Gtf3c4 Naa50

Further genes annotated to more specific terms (20):
Atat1, Atf2, Brd1, Brpf1, Brpf3, Ing3, Ing4, Jade1, Jade2, Kat14, Meaf6, Med24, Mettl8, Naa40, Oga, Phf10, Tada2a, Taf10, Taf9, Usp22

Identifier: GO:0061733
Synonyms: peptide-lysine-acetyltransferase activity; peptide-lysine-N-acetylase activity; peptide-lysine-N-acetyltransferase activity; protein acetylase activity; protein acetyltransferase activity; protein-lysine-N-acetylase activity
Parent terms: is a protein N-acetyltransferase activity
Child terms with annotated genes: histone acetyltransferase activity (37); tubulin N-acetyltransferase activity (1)
